Organism: Mus musculus
Source: Gene Ontology annotations
Aspect: biological process
Evidence codes: IBA biological aspect of ancestor; IDA direct assay; IEA electronic annotation; IMP mutant phenotype; ISO sequence orthology; ISS sequence or structural similarity

Genes annotated directly (36):
- Ascl1 (achaete-scute family bHLH transcription factor 1): acts upstream of or within, IMP PMID:16469766
- Bhlhb9 (basic helix-loop-helix domain containing, class B9): involved in, IDA PMID:21199326
- Bmp2 (bone morphogenetic protein 2): acts upstream of or within, ISO PMID:8616889
- Cx3cr1 (C-X3-C motif chemokine receptor 1): involved in, IMP PMID:20018408
- Ell3 (elongation factor RNA polymerase II-like 3): acts upstream of or within, IDA PMID:22768269
- Gper1 (G protein-coupled estrogen receptor 1): involved in, IDA PMID:23545157
- Hap1 (huntingtin-associated protein 1): involved in, IMP PMID:24355921
- Jade2 (jade family PHD finger 2): acts upstream of or within, IDA PMID:25018020; IMP PMID:25018020
- Khdc3 (KH domain containing 3, subcortical maternal complex member): involved in, IMP PMID:33115731
- Lig4 (ligase IV, DNA, ATP-dependent): acts upstream of or within, IMP (positively regulates neurogenesis) PMID:10716994; IMP (positively regulates neurogenesis) PMID:16777961; IMP (positively regulates neurogenesis) PMID:9875844
- Lrp2 (low density lipoprotein receptor-related protein 2): involved in, IMP PMID:20460439
- Man2a1 (mannosidase 2, alpha 1): acts upstream of or within, IMP PMID:20144606
- Mir124a-1 (microRNA 124a-1): acts upstream of or within, IDA PMID:17403776; IMP PMID:17403776
- Mir124a-2 (microRNA 124a-2): acts upstream of or within, IDA PMID:17403776; IMP PMID:17403776
- Mir124a-3 (microRNA 124a-3): acts upstream of or within, IDA PMID:17403776; IMP (positively regulates neurogenesis) PMID:17403776
- Mme (membrane metallo endopeptidase): involved in, IEA; ISO
- Mup20 (major urinary protein 20): involved in, IDA PMID:25972792
- Nap1l1 (nucleosome assembly protein 1-like 1): involved in, IMP PMID:29490266
- Numb (NUMB endocytic adaptor protein): involved in, IMP PMID:12410312; IBA; IEA
- Numbl (numb-like): involved in, IMP PMID:12410312; IBA; IEA
- Oprm1 (opioid receptor, mu 1): involved in, IMP PMID:16682964
- Rassf10 (Ras association (RalGDS/AF-6) domain family (N-terminal) member 10): involved in, IMP PMID:29490266
- Rgs14 (regulator of G-protein signaling 14): involved in, ISS; ISO; IEA
- Serpinf1 (serine (or cysteine) peptidase inhibitor, clade F, member 1): involved in, IEA; ISS; ISO
- Snw1 (SNW domain containing 1): involved in, IDA PMID:19934264
- Sox11 (SRY (sex determining region Y)-box 11): involved in, IDA PMID:19490090
- Srrt (serrate RNA effector molecule homolog (Arabidopsis)): involved in, IMP PMID:22198669
- Tgm2 (transglutaminase 2, C polypeptide): involved in, IEA; ISO
- Tle6 (transducin-like enhancer of split 6): acts upstream of or within, IMP PMID:16314515
- Trim32 (tripartite motif-containing 32): involved in, IDA PMID:19269368
- Wnt2 (WNT family member 2): involved in, IDA PMID:20018874
- Xrcc2 (X-ray repair complementing 2): acts upstream of or within, IMP (positively regulates neurogenesis) PMID:16777961
- Xrcc4 (X-ray repair complementing 4): acts upstream of or within, IMP (positively regulates neurogenesis) PMID:9875844
- Xrcc5 (X-ray repair complementing 5): acts upstream of or within, IMP (positively regulates neurogenesis) PMID:10716994
- Xrcc6 (X-ray repair cross complementing 6): acts upstream of or within, IMP (positively regulates neurogenesis) PMID:10716994
- Zfp335 (zinc finger protein 335): involved in, IBA; IEA; ISO

Genes annotated directly: involved in, ISO; IEA (4):
- Faim (Fas apoptotic inhibitory molecule)
- Gh (growth hormone)
- Star (steroidogenic acute regulatory protein)
- Drd2 (dopamine receptor D2)

Genes annotated directly: involved in, ISO (6):
- Mtor (mechanistic target of rapamycin kinase)
- Ifng (interferon gamma)
- Cxcr4 (C-X-C motif chemokine receptor 4)
- Ace (angiotensin I converting enzyme)
- Spen (spen family transcription repressor)
- Dll3 (delta like canonical Notch ligand 3)

Further genes annotated to more specific terms (274):
Ntrk2, Anapc2, Smarcd3, Met, Egr2, Lta, Adcy10, Shtn1, Cttn, Tnik, Eif4g2, E2f1, Ndel1, Wls, Myb, Grm5, Stk11, Amigo1, Akap5, Epha4, Braf, Fzd4, Lpar3, Tlr2, Limk1,
Eif2b2, Bin1, Olig2, Plxnb1, Hes1, Ptprd, Apoe, Mir219a-2, Bag1, Sox10, Csf1r, Crabp2, Pak3, Nefl, Ttbk1, Flt1, Plxnd1, Map3k13, Fbxw8, Golga2, Adnp, Cask, Ngf, Ctnnb1, Ptn,
Aspm, Fzd3, Sox8, Id2, Ppp1cc, Rheb, Synj1, Nrdc, Gsk3b, Vegfa, Rufy3, Zfyve27, Vim, Dhx36, Robo1, Mapt, Mapre3, Cdkl3, Smurf1, Fgf9, Ep300, Clcn2, Plxnb3, Ctnnd2, Cux2,
Clec16a, Tnf, Wdr62, Prmt5, Hdac2, Ptprz1, Fxn, Il6st, Plxnc1, Macf1, Stau2, Gdi1, Bex1, Ss18l1, Cul7, Picalm, Cdkl5, Smo, Disc1, Marcks, Sh3glb1, Opa1, Arrb2, Lyn, Pias2,
Map6, Vegfc, Kdr, Foxg1, Kdm1a, Metrn, Cux1, Ntrk3, Nog, Nrg1, Pak1, Map1b, Nkx6-1, Stk25, Mir219a-1, Qki, Ptk2, Islr, Shh, Jup, Runx2, Hdac1, Afdn, Gjc2, Dcx,
Mag, Caprin2, Kit, Cyfip1, Megf8, Ptprf, Dicer1, Kalrn, Cysltr1, L1cam, Zfp488, Pax6, Map2k1, Robo2, Skil, Srcin1, Tgfb1, Dag1, Tspo, Camk2b, Nptn, Dscam, Slc30a1, Il34, Etv5,
Gsx2, Dock4, Obsl1, Prkch, Cdh2, Hif1a, Sema7a, Golga4, Trp73, Igf1, Baiap2, Tiam1, Lrp1, Wnt5a, Trak1, Cxcl12, Plag1, Zeb2, Dct, Rela, Parp6, Nrp1, Chodl, Il1rapl1, Nin,
Prpf19, Prl2c2, Myrf, Fxr2, Hdac6, Xlr3b, Sema4d, Shox2, Tbc1d24, Tnfrsf12a, Ephb2, Gfap, Ntn1, Cx3cl1, Notch1, Mir23a, Mapk8, Mdk, Nkx6-2, Trf, Pparg, Dnm1l, Zfp365, Tnfrsf1b, Enpp2,
Sema5a, Slc7a5, Lrp8, Sgk1, Otp, Actr3, Vamp7, Mfn1, Dixdc1, Spint1, Xlr4b, Neurl1a, Srf, Actr2, Ache, Ist1, Rnf112, Gli3, Myo5b, Pou4f2, Aspa, Fbxo31, Il33, Ufl1, Reln,
Ntf3, Fxr1, Rab21, Efna5, Slitrk1, Rtn4, Trpc5, Grip1, Serpine2, Egfr, Wnt3, Clcf1, Pafah1b1, Atxn1, Bmpr2, Dbn1, Mfn2, Caprin1, Ilk, Bcl11a, Elmo2, Sox2, Il6, Trpv2, Islr2,
Wnt3a, Cdh4, Plxnb2, Rnd2, Map2k2, Tenm4, Nkx2-2, Ptpra, Dmrta2, Myc, Dlg4, Itpka, Fn1, Lif, Prkci, Shank3, Fmr1, Twf2, Ankrd27, Snap91, Arhgap32, Il1b, Bdnf, Eef2k

GO term: positive regulation of neurogenesis
Any process that activates or increases the frequency, rate or extent of neurogenesis, the generation of cells within the nervous system.
Identifier: GO:0050769
Synonyms: up regulation of neurogenesis; up-regulation of neurogenesis; upregulation of neurogenesis
Parent terms: is a positive regulation of cell development; is a regulation of neurogenesis; is a positive regulation of nervous system development
Regulates: positively regulates neurogenesis
Child terms with annotated genes: positive regulation of neuroblast proliferation (28); positive regulation of gliogenesis (93); positive regulation of long-term neuronal synaptic plasticity (11); positive regulation of axonogenesis (100); positive regulation of dendrite morphogenesis (70)
